Minor Salivary Gland - Mast cells (cell type enriched in tissue)
Homo sapiens, Human Protein Atlas

Genes (15):
ERVFRD-1, MS4A2, CMA1, RGS13, CDK15, TPSB2, GCSAML, TPSG1, OR14L1, RHEX, CTSG, SIGLEC6, TPSAB1, CPA3, RAB44
